Organism: Sus scrofa
Source: Gene Ontology annotations
Aspect: biological process
Evidence codes: IBA biological aspect of ancestor; IEA electronic annotation

Genes annotated directly (5):
- ASF1A (anti-silencing function 1A histone chaperone): involved in, IBA; IEA
- CHAF1A: involved in, IBA; IEA
- CHAF1B: involved in, IEA
- HAT1 (histone acetyltransferase 1): involved in, IEA
- UBN1 (ubinuclein 1): involved in, IEA

GO term: DNA replication-dependent chromatin assembly
The formation of nucleosomes on newly synthesized DNA, coupled to strand elongation.
Identifier: GO:0006335
Parent terms: is a chromatin organization
